CTD Gene-Chemical Interactions
Organism: Homo sapiens
Source: Harmonizome
Chemical-gene interactions curated from literature

Strophanthins: CCL2, CCL4, CCL5, CXCL8, IL6R, VEGFA
2-nitrofluoranthene: CYP1B1, POR
tetrahydrodeoxycorticosterone: AKR1C1, AKR1C2, AKR1C4, GABRD
S-nitrosopenicillamine: ABCC3
brofaromine: MAOA
Vasotocin: CFTR
  A heterodetic cyclic peptide that is homologous to oxytocin and vasopressin. It is a pituitary hormone that acts as an endocrine regulator for water balance, osmotic homoeostasis and is involved in social and sexual behavior in non-mammalian vertebrates. (Chemical Entities of Biological Interest Ontology, CHEBI_78364)
Durapatite: IL1B, IL6, NOS2, TNF
NS 004: CFTR
Thiophenes: CDKN1A, CDKN1B, HRH3, KEAP1, RB1
  Compounds containing at least one thiophene ring. (Chemical Entities of Biological Interest Ontology, CHEBI_26961)
dicarbine: ATP2A1, CASP3, CASP9, CAT, GSR, TH
TH 302: GSR
lipstatin: CASP8, EIF2A, FASN
anagrelide: GATA1, THPO
  A 1,5-dihydroimidazo[2,1-]quinazoline having an oxo substituent at the 2-position and chloro substituents at the 6- and 7-positions. (Chemical Entities of Biological Interest Ontology, CHEBI_142290)
4-hydroxyphenylethanol: PTGS2
chloroacetonitrile: CASP3
  A nitrile that has formula C2H2ClN. (Chemical Entities of Biological Interest Ontology, CHEBI_82416)
verbenone: CYP2A6, CYP2B6
riddelliine: KDR, KRAS, TP53
  A macrolide that is 13,19-didehydrosenecionan bearing two additional hydroxy substituents at positions 12 and 18 as well as two additional oxo groups at positions 11 and 16. (Chemical Entities of Biological Interest Ontology, CHEBI_63924)
procyanidin: CDK1, FOXO1, RB1, TP53
Trichloroepoxypropane: CYP1A1, CYP1A2, EPHX1
ascaridole: ERCC6, XPC
  A p-menthane monoterpenoid that is p-menth-2-ene with a peroxy group across position 1 to 4. (Chemical Entities of Biological Interest Ontology, CHEBI_2866)
Antigens, Bacterial: RHOA
triptycene: AHR
cyclazosin: ADRA1B
  A monocarboxylic acid amide obtained by formal condensation of the carboxy group of furoic acid with the secondary amino group of 6,7-dimethoxy-2-[(4aR,8aS)-octahydroquinoxalin-1-yl]quinazolin-4-amine. (Chemical Entities of Biological Interest Ontology, CHEBI_63937)
Hydroxychloroquine: CASP3, CFLAR, FAS, IL1B, NOS2
VULM 1457: ACKR5
Labrasol: MPO
Sufentanil: HTR3A, POMC
  An anilide resulting from the formal condensation of the aryl amino group of 4-(methoxymethyl)-N-phenyl-1-[2-(2-thienyl)ethyl]piperidin-4-amine with propanoic acid. (Chemical Entities of Biological Interest Ontology, CHEBI_9316)
isobavachin: PGR
psymberin: BCL2L1, CASP8
SCH-202676: PHOSPHO1
